Organism: Mus musculus
Source: miEAA, miRWalk Pathways mature

microRNAs (8):
mmu-miR-7b-5p, mmu-miR-24-3p, mmu-miR-146a-5p, mmu-miR-324-3p, mmu-miR-9-5p, mmu-miR-15a-5p, mmu-miR-149-5p, mmu-miR-541-5p

microRNA set: WP519 Proteasome Degradation
